Organism: Homo sapiens
Source: Enrichr library Rummagene signatures
Set type: gene sets mined from supplementary tables of open-access papers
Resource: https://rummagene.com/

Labelled down (319):
ABCD3, ABHD2, ACSF3, ACSS2, ACSS3, ADIPOR2, ADM, AGBL3, AIFM2, AK2, ALG3, AMZ1, ANKRD16, ANKRD39, ANO7, ANXA6, AP1M1, AP5S1, APEH, APOA4, APOO, ARC, ARHGEF5, ARMC10, ARMC3,
ARX, ASCL1, ATAD3A, ATAD3B, ATAD3C, ATL3, ATP5MC1, ATP5MG, ATP5MGL, BAIAP2, BHLHE40, BID, BOLA3, BRI3, CAPN12, CASZ1, CBX5, CCNL2, CD99L2, CENPO, CGGBP1, CHADL, CHD5, CHST15, CITED4,
CKB, CLBA1, CLPB, CLPTM1L, CLTA, CLTB, CNNM2, COA7, COL9A3, COPG2, CYB561D2, CYP3A5, DAGLB, DAPK2, DCUN1D2, DDRGK1, DEFB1, DHCR7, DHRS13, DIO1, DISP2, DLAT, DLST, DNAAF2, DOK7,
DPP9, ECE2, EDAR, EEFSEC, EGLN1, ELOA, ELOVL2, EMC1, EMC9, ENTR1, EPHX4, EPOP, ERAP1, ERBB2, FADS1, FAM3A, FASN, FAT1, FBXL15, FDFT1, FDPS, FGF1, FGF21, FHIT, FITM2,
FLCN, G0S2, GALR2, GARIN5A, GPI, GRB10, GSDMD, GSTT1, GTF2IRD1, H2AC4, H2AC8, H2BC13, H2BC5, H4C1, H4C11, H4C12, H4C13, H4C14, H4C15, H4C16, H4C2, H4C3, H4C4, H4C5, H4C6,
H4C8, H4C9, HCCS, HES6, HLA-DRB1, HLA-DRB3, HLA-DRB4, HLA-DRB5, HMBS, HMGCR, HUS1, ICMT, IFRD2, IL22RA1, IRF1, JAML, KBTBD12, KDM4C, KIF21A, KLHL25, KLHL42, KPTN, KRT8, KRTAP27-1, L3HYPDH,
LANCL2, LGALS4, LHPP, LIMD1, LRRC8E, LRRFIP2, LRWD1, LY6K, LY9, LYPD6, MAB21L4, MAGIX, MANEAL, MAPKAPK3, MARS2, MASP1, MBNL2, MED9, MICAL3, MLPH, MOCOS, MOCS2, MPV17L, MPZL2, MRPL12,
MRPL14, MRPS6, MSI2, MTG1, MTX1, MVD, MYL7, NAA30, NACC2, NADK2, NAGPA, NAT1, NAT2, NAXE, NCBP2, NCBP2L, NLRP3, NOC4L, NOTUM, NR2C2, NSDHL, OAS1, OAS3, OGG1, ORAI1,
OSBPL5, OTUB2, OTX1, PARL, PCDHA2, PDGFRB, PDHX, PEPD, PGAP4, PIAS4, PIGU, PITPNM2, PKN3, PLA1A, PLA2G4C, PLEKHH3, PLIN2, PLP1, PODXL, POLD3, POLR1C, PPM1A, PPM1M, PPP1R15B, PPP1R16A,
PPP1R27, PRKAR2A, PRSS8, PSMA4, PSMC4, PSMG4, PTCD1, PTGER3, PXMP4, RAB5IF, RBM4, RDM1, RHCG, RIPK4, RNF128, RNF186, RNF8, RNLS, RPS26, RPS26P11, RPS27A, SAC3D1, SCD, SCO2, SEC61A1,
SENP3, SERINC2, SFI1, SFT2D2, SIGLEC14, SIGLEC5, SINHCAF, SIRT4, SLC12A8, SLC19A1, SLC25A16, SLC25A3, SLC25A44, SLC25A51, SLC25A52, SLC39A12, SLC39A3, SLC39A4, SLC50A1, SLC6A8, SNX12, SP4, SPINK6, SQLE, SREBF1,
SREBF2, SRR, SRRD, STARD4, SUOX, SYCE3, SYN2, TAF13, TAP2, TATDN1, TDP1, TEN1, TFF3, TGM2, THEM6, THNSL2, TICAM1, TIMM13, TIMM17B, TIMM44, TIMM8A, TM9SF1, TMEM177, TMEM70, TMEM92,
TMPO, TMX2, TRAF2, TRIP13, TSPAN17, TUBB2A, UBE2A, UBE2E3, UBR7, ULK1, ULK3, UNC93A, USP30, WDR4, WDR77, ZBTB41, ZC4H2, ZNF592, ZSCAN2

Set: PMC5596937-12885 2017 3628 MOESM1 ESM.xls-Cancer Vs Paracancer down-Unnamed 22
Study: PMC5596937
